Set: PMC2859950-pone.0010358.s006.xls-Imported Up-St-C txt-Unnamed 6
Species: Homo sapiens
Database: Enrichr library Rummagene signatures
Study: PMC2859950
Set type: gene sets mined from supplementary tables of open-access papers
Resource: https://rummagene.com/

Labelled up (257):
ABCA5, ABCE1, ACTN3, ADAM23, ADAR, ADCY1, AGPAT5, AK2, ALDH1A3, ALDH3B2, ANKRA2, ANXA2, ANXA2P2, AP5Z1, APOOL, ARMCX5, ATP10B, AUTS2, BAALC, BANK1, BLVRA, BNIP3, BPGM, CADM4, CASC3,
CCL18, CCL3, CCL3L1, CCL3L3, CD52, CDC40, CDC42, CEP162, CEP350, CLDND1, CLINT1, CLN5, CREB5, CRIP1, CRYBB1, CRYZL1, CSNK2A2, CSPG4, DCSTAMP, DDAH1, DHX30, DLK1, DNAH7, DNAJB1, DNAJC6,
DOCK1, EDA, EDA2R, EEF1B2, EHBP1, EIF1AX, EIF1AY, EML2, FAM13A, FNDC3A, FUT4, FUT9, GAD1, GCLC, GCNT1, GEMIN8, GLS, GLUL, GNE, GPAA1, GPLD1, GPR37, GSTA1, GSTA2, GSTA3,
GSTA5, GUK1, HABP4, HIVEP2, HMCES, HMGN5, HMOX2, HNRNPD, HNRNPDL, HSD17B6, HSD3B1, HSD3B2, HTATIP2, ICE1, IFITM1, IFITM2, IFITM3, IFNA1, IFNA10, IFNA13, IFNA14, IFNA16, IFNA17, IFNA2, IFNA21,
IFNA4, IFNA5, IFNA6, IFNA7, IFNA8, IFT74, IKBKG, IL13RA1, INSL3, IRF8, IRS1, KATNB1, KCNMB2, KCNQ1, KLHL4, KLRC1, KLRC4, KPTN, KRT19, KRT5, KRT8, LGALS3, LGALS3BP, LILRA1, LILRA2,
LILRA3, LILRA4, LILRA6, LILRB1, LILRB2, LILRB5, LMNA, LRRFIP1, LRRN3, LUC7L3, LY6E, MAK, MAP7, MARCHF3, MARK1, MBOAT2, MC2R, MCAM, MEF2C, MFAP3L, MFN2, MIER2, MMP15, MPRIP, MR1,
MTF2, MTMR4, MYB, MYOF, MZF1, NAB1, NCALD, NCR1, NCR3, NEXN, NFATC1, NFIB, NLRP2, NLRP7, NOX1, NPM1, NSD1, NUCB1, NXF2, NXF2B, OCA2, OGT, OTUB2, PAPSS2, PAX9,
PCSK6, PGGT1B, PIK3CG, PLAU, PLCL1, POSTN, PRDM4, PRKACB, PTGER3, PTP4A1, PTPRF, PWP1, RAB22A, RAD17, RASA4, RASA4B, RASGRP1, RASSF9, RBM26, REST, RPL12, RPL17, RPL27A, RPL36A, RPL36AL,
RPL5, RPLP0, RPLP0P6, RPS14, SEC24A, SEC62, SEMA3B, SEPTIN11, SEPTIN8, SETBP1, SETX, SF3B1, SHC1, SI, SIM1, SIN3B, SLC6A2, SLITRK5, SMS, SOCS5, SORD, SOX2, SOX3, SQOR, SRSF1,
SRSF10, SRSF8, SSR3, ST8SIA1, STX1A, TBXA2R, TCOF1, TFAM, TMOD1, TNC, TPP2, TPRKB, TRA, TRAC, TRIM13, TRPC6, TUBGCP3, UBB, UBE2B, UFL1, USO1, UST, VEGFC, VIPR2, VPS13B,
VSX1, WDR45B, ZMYM2, ZNF277, ZNF292, ZNF394, ZSCAN12
